# hand-foot-genital syndrome

Organism: Mus musculus
Source: Rat Genome Database disease ontology annotations
Evidence codes: IAGP association of genotype and phenotype; ISO sequence orthology

A syndrome characterized by distal limb defects (short thumbs and first toes, clinodactyly of the fifth fingers, delayed ossification of the wrist and ankle bones), urogenital defects and that has material basis in heterozygous mutation in the HOXA13 gene on chromosome 7p15.

Genes annotated directly (1):
- Hoxa13 (homeobox A13): IAGP from MouseDO; ISO from OMIM; ISO from ClinVar PMID:10839976; 2 more

Identifier: DOID:0060739
Synonyms: hand-foot-uterus syndrome; HFG; HFGS; HFG syndrome; HFU; HFU syndrome
Parent terms: is a autosomal dominant disease; is a syndrome; is a Congenital Foot Deformities; is a Urogenital Abnormalities; is a Congenital Hand Deformities; is a Multiple Abnormalities
